microRNA set: apical junction complex
Species: Mus musculus
Database: miEAA, miRPathDB GO Cellular component mature

microRNAs (2):
- mmu-miR-337-3p
- mmu-miR-1901
